# TCF20 (transcription factor 20)

Organism: Homo sapiens
Source: ChEA3 tissue library, osteoblast
Content: genes co-expressed with the factor in samples of this tissue

Co-expressed genes (300):
RELL1, TNRC6B, RBM15, RNF169, PTPRS, MTMR4, AMFR, INSR, TRIM17, HUWE1, RNF213, KPNA6, TAS1R3, RPL3P6, AMBRA1, EVC2, EIF4B, CEP295NL, RETREG2, DPYSL2, POU5F1P5, C19orf67, FRRS1, RP11-329J18.4, AC016549.1,
DNM1P47, OMG, CDHR5, MRPL37P1, RP11-397P13.6, MAP3K4, UHRF2P1, FNIP1, RP11-2J18.1, RTL1, RP11-1264N5.1, ITGB8, STON2, RP11-5N19.3, RP11-631M6.3, MTSS1, PRR13P1, RP11-420B22.2, KLHL11, SEBOX, DDX18P5, KCNJ13, RP11-458D21.5, TXLNA, MARK2P8,
LRRTM2, SNX2P2, RPL36AP48, RP11-322D14.1, SRMP2, BLID, MGA, HLA-DPB2, RP11-307N16.6, RP11-81B10.2, RP11-124L9.1, RP11-16E23.4, APOBEC4, PSMD10P1, POU2F1, RP11-680G24.4, KRT18P31, H2AC7, ZNF460, AP000925.2, ZNF792, SMG1P3, FBXO21, SPATA31G1, SMCR8,
RREB1, RPL17P17, RP11-687F6.4, HSPD1P11, RAP2B, POMK, RAB37, RP4-777G9.1, HLA-Z, RP11-410C4.2, ELOBP4, HSBP1P1, KDM5A, RP11-274J7.3, RP11-420K10.1, GPR137C, CTD-2008O4.1, GUSBP4, ERBIN, RP11-176H8.1, H4C4, RP11-3K24.3, IPO8P1, IL7, RP11-277I20.2,
TRPS1, FAM204CP, TAS2R9, CTB-20D2.1, GPR22, TBCAP2, COX6CP14, SMG1P1, CHCHD4P5, RP11-170N16.2, OR7E13P, DYNC2H1, RP11-201O14.1, USP22, RP11-1J11.1, NFU1P2, RP11-144O23.22, TRAPPC2P2, SNRPGP18, INSIG1, SLC25A47P1, ZFYVE26, ZFAT, RP3-509L4.3, SMIM5,
DIAPH2, DHTKD1, TMEM14EP, RP11-157K17.5, AC004945.1, RYKP1, RP11-154D3.1, AC005086.3, RP11-666A8.11, SHOC1, MTRNR2L10, CTB-159G17.4, RP11-8L18.3, EML2, RP1-102G20.4, RP11-532F6.2, RPS3AP42, AP000857.2, RALGAPA1P1, HPS3, RPS16P5, AP004289.2, DYRK1A, OR3D1P, RPS26P5,
AC083875.2, RIMBP3C, PRH2, RETREG3, ILF2P1, UBR5, H2AC20, AC010240.2, H1-5, H2AC21, H4C2, RP11-21M7.2, TNPO1P1, RP13-461N9.2, H4C5, YBX1P3, PLCG2, DIP2C-AS1, BTBD18, RPL7P52, RP11-162A12.3, TCF4, ZBTB20, RLIMP1, ACSL5,
LARP4P, RP11-295B17.6, AL358113.1, SAMD11P1, IL6ST, H2AC4, PHF3, MTRNR2L1, RP11-272L13.4, CTD-2381F24.1, AC003989.3, B3GALNT1P1, RAF1P1, AC007327.6, BMP2K, RP11-225N10.3, VNN3P, EIF4E2P1, RSU1P3, TPST1, AC093084.1, ZNF490, RP11-272L13.2, RP11-613M10.8, INSYN2A,
RC3H1, ZFX, RP11-108A14.2, TRAJ5, TAS2R30, CTB-152G17.5, FMO3, H2AC15, SOCS3, USP3, AC000367.1, EVI2A, AC074375.1, ZSWIM1, CLDN20, DENND4C, PCDHGB9P, RP11-393I2.2, TULP4, RP11-673D15.7, LINGO3, RP3-453I5.2, RP11-320P11.1, CSPG4P11, DUTP7,
MTRNR2L8, PCNAP1, ZNF442, AP004290.1, PELI2, AC003080.4, RP11-82O19.2, PRDX2P3, GS1-115G20.2, BMS1P7, TAS2R13, TATDN1P1, RP1-27C22.1, KRT8P44, SUMO2P14, GUSBP9, MSL2, RP11-506H20.2, ANKRD36C, CTC-527H23.1, PHB1P2, LRBA, MTRNR2L13, ERVFRD-1, AC005042.2,
H2BC13, RPL18P10, RP11-43D4.2, RP11-351O1.4, KRT8P46, H2BC10, KANSL1L, AC096949.1, CCDC7, RP1-34B20.21, RP11-71C5.2, LETM1, DNAJC19P8, MTND2P2, AC003989.4, RPL36AP41, H1-4, PSAPL1, RPS20P20, RP11-193I22.2, SEPTIN7P6, IRF2, RP11-768G7.1, RP11-795J1.2, PCDHGB8P,
RPL23AP32, RP11-430H12.2, H4C6, HERC1, BIRC6, RP11-974F13.5, ADAM20, COX6CP15, AP3B2, OR7E2P, NXNL2, RP11-454F8.2, AC006461.2, MKRN5P, FAM133CP, EIF1AD, KANSL1, MTND4P32, RP5-916O11.3, AC096921.2, PIAS2, IRF2BP2, RHOBTB3, KCND2, LRRC37A15P
